Curated Gene Ontology annotations of one organism
Evidence codes: EXP inferred from experiment; IDA direct assay; IMP mutant phenotype; IPI physical interaction; ISS sequence or structural similarity

adhesion of symbiont to host cell (biological process, GO:0044650)
- gapA (Glyceraldehyde-3-phosphate dehydrogenase): involved in, IDA (occurs in mucous gland) in interaction with taxon 9913 PMID:12787366; involved in, IDA (occurs in cervical mucosa; occurs in mucosa of vagina) in interaction with taxon 9606 PMID:12787366

cell division (biological process, GO:0051301)
- ftsZ (Cell division protein FtsZ): involved in, IMP PMID:20735775

glycerol metabolic process (biological process, GO:0006071)
- glpK (Glycerol kinase): involved in, ISS

lipid biosynthetic process (biological process, GO:0008610)
- MG335.2 (Processive diacylglycerol beta-glycosyltransferase): involved in, IDA PMID:21835921

pentose-phosphate shunt, non-oxidative branch (biological process, GO:0009052)
- rpiB (Probable ribose-5-phosphate isomerase B): involved in, ISS

1-phosphofructokinase activity (molecular function, GO:0008662)
- fruK (Putative 1-phosphofructokinase): enables, ISS

3'(2'),5'-bisphosphate nucleotidase activity (molecular function, GO:0008441)
- nrnA (Bifunctional oligoribonuclease and PAP phosphatase NrnA): enables, ISS

3'-5' DNA helicase activity (molecular function, GO:0043138)
- pcrA (ATP-dependent DNA helicase PcrA): enables, EXP PMID:23894687

5'-3' DNA helicase activity (molecular function, GO:0043139)
- pcrA: enables, EXP PMID:23894687
- dnaB (Replicative DNA helicase DnaB): enables, ISS

6-phosphofructokinase activity (molecular function, GO:0003872)
- pfkA (Probable ATP-dependent 6-phosphofructokinase): enables, ISS

ATP hydrolysis activity (molecular function, GO:0016887)
- ruvB (Holliday junction branch migration complex subunit RuvB): enables, EXP PMID:21949077; enables, EXP PMID:22666500
- pcrA: enables, EXP PMID:23894687
- dnaB: enables, ISS

FMN adenylyltransferase activity (molecular function, GO:0003919)
- ribF (Bifunctional riboflavin kinase/FMN adenylyltransferase): enables, ISS

RNA-DNA hybrid ribonuclease activity (molecular function, GO:0004523)
- rnhC (Ribonuclease HIII): enables, ISS

bis(5'-nucleosyl)-tetraphosphatase (symmetrical) activity (molecular function, GO:0008803)
- MG240 (Probable nicotinate-nucleotide adenylyltransferase/Ap4A hydrolase): enables, ISS

crossover junction DNA endonuclease activity (molecular function, GO:0008821)
- recU (Holliday junction resolvase RecU): enables, EXP PMID:21642467; enables, EXP PMID:20735784; enables, EXP PMID:22666500

glyceraldehyde-3-phosphate dehydrogenase (NAD+) (phosphorylating) activity (molecular function, GO:0004365)
- gapA: enables, ISS; enables, IDA PMID:12787366

glycerol kinase activity (molecular function, GO:0004370)
- glpK: enables, ISS

glycerol-3-phosphate oxidase activity (molecular function, GO:0004369)
- MG039 (Glycerol 3-phosphate oxidase): enables, ISS

glycine-tRNA ligase activity (molecular function, GO:0004820)
- glyQS (Glycine--tRNA ligase): enables, ISS

glycosylation-dependent protein binding (molecular function, GO:0140032)
- gapA: enables, IPI with UniProtKB:Q9HC84 PMID:12787366
- pdhB (Pyruvate dehydrogenase E1 component subunit beta): enables, IPI with UniProtKB:Q9HC84 PMID:12787366
- pdhA (Pyruvate dehydrogenase E1 component subunit alpha): enables, IPI with UniProtKB:Q9HC84 PMID:12787366

guanine phosphoribosyltransferase activity (molecular function, GO:0052657)
- hpt (Hypoxanthine-guanine phosphoribosyltransferase): enables, ISS

hexosyltransferase activity (molecular function, GO:0016758)
- MG335.2: enables, IDA PMID:21835921; enables, IDA PMID:17697098

hypoxanthine phosphoribosyltransferase activity (molecular function, GO:0004422)
- hpt: enables, ISS

methionyl-tRNA formyltransferase activity (molecular function, GO:0004479)
- fmt (Methionyl-tRNA formyltransferase): enables, ISS

nicotinamide phosphoribosyltransferase activity (molecular function, GO:0047280)
- MG037 (Nicotinamide phosphoribosyltransferase): enables, ISS

nicotinate-nucleotide adenylyltransferase activity (molecular function, GO:0004515)
- MG240: enables, ISS

phosphatidate cytidylyltransferase activity (molecular function, GO:0004605)
- cdsA (Putative phosphatidate cytidylyltransferase): enables, ISS

phosphoenolpyruvate-protein phosphotransferase activity (molecular function, GO:0008965)
- ptsI (Phosphoenolpyruvate-protein phosphotransferase): enables, ISS

protein dimerization activity (molecular function, GO:0046983)
- glyQS: enables, ISS

riboflavin kinase activity (molecular function, GO:0008531)
- ribF: enables, ISS

ribose-5-phosphate isomerase activity (molecular function, GO:0004751)
- rpiB: enables, ISS

site-specific DNA-methyltransferase (adenine-specific) activity (molecular function, GO:0009007)
- MG184 (Type II methyltransferase M.MgeORF184P): enables, ISS

cell surface (cellular component, GO:0009986)
- gapA: located in, IDA PMID:12787366
- mgpC (Adhesin P110): located in, EXP PMID:28671286

cytoplasm (cellular component, GO:0005737)
- gapA: located in, IDA PMID:12787366
- lon (Lon protease): located in, ISS
- rnhC: located in, ISS
- pfkA: located in, ISS
- dnaN (Beta sliding clamp): located in, ISS
- MG039: located in, ISS

plasma membrane (cellular component, GO:0005886)
- oppB (Oligopeptide transport system permease protein OppB): located in, ISS
- oppC (Oligopeptide transport system permease protein OppC): located in, ISS
- oppF (Oligopeptide transport ATP-binding protein OppF): located in, ISS
- oppD (Oligopeptide transport ATP-binding protein OppD): located in, ISS
- MG039: located in, ISS

Organism: Mycoplasmoides genitalium G37
